Organism: Homo sapiens
Source: Human Phenotype Ontology gene annotations

Genes with this phenotype in their diseases (4):
- CDKN1B (cyclin dependent kinase inhibitor 1B): Multiple endocrine neoplasia type 1 (ORPHA:652, occasional)
- CDKN2B (cyclin dependent kinase inhibitor 2B): Multiple endocrine neoplasia type 1 (ORPHA:652, occasional)
- MEN1 (menin 1): Multiple endocrine neoplasia type 1 (ORPHA:652, occasional)
- SDHD (succinate dehydrogenase complex subunit D): Carcinoid syndrome (ORPHA:100093, frequent)

Phenotype: Intestinal carcinoid
Identifier: HP:0006723
Parent terms: is a Neoplasm of the gastrointestinal tract; is a Carcinoid tumor
